Gene list: Abnormal Laryngeal Cartilage Morphology MP:0002256
Species: Mus musculus
Database: Enrichr library MGI Mammalian Phenotype Level 4 2024
Set type: genes associated with a phenotype
Resource: http://www.informatics.jax.org/

Genes (9):
Sox9, Rspo2, Aldh1a2, Chrd, Gli3, Bmp5, Foxc1, Pax9, Dsg3
